# PD179215

Organism: Homo sapiens
Source: Probes & Drugs

Targets (4):
- DRD2 (dopamine receptor D2): biochemical pActivity 9.0
- HTR1A (5-hydroxytryptamine receptor 1A): biochemical pActivity 8.52
- HTR2A (5-hydroxytryptamine receptor 2A): biochemical pActivity 7.51
- KCNH2 (potassium voltage-gated channel subfamily H member 2): cellular pActivity 5.1
